Organism: Homo sapiens
Source: HGNC gene groups

Members (4):
PIWIL1, PIWIL2, PIWIL3, PIWIL4

Gene group: Piwi like RNA-mediated gene silencing family (PIWIL)
References: PMID:28993008.
Identifier: HGNC group 2038
Parent terms: subgroup of Argonaute/PIWI family
